# Lung-dendritic Cell

Organism: Homo sapiens
Source: Enrichr library Tabula Sapiens
Set type: marker genes of a cell type
Resource: https://tabula-sapiens-portal.ds.czbiohub.org/

Genes (100):
- ACTG1 (actin gamma 1)
- AREG (amphiregulin)
- B2M (beta-2-microglobulin)
- BTG1 (BTG anti-proliferation factor 1)
- CD74 (CD74 molecule)
- CST3 (cystatin C)
- CYBA (cytochrome b-245 alpha chain)
- EEF1A1 (eukaryotic translation elongation factor 1 alpha 1)
- EIF1 (eukaryotic translation initiation factor 1)
- FAU (FAU ubiquitin like and ribosomal protein S30 fusion)
- FTH1 (ferritin heavy chain 1)
- FTL (ferritin light chain)
- GAPDH (glyceraldehyde-3-phosphate dehydrogenase)
- GPX1 (glutathione peroxidase 1)
- H3-3B (H3.3 histone B)
- HLA-A (major histocompatibility complex, class I, A)
- HLA-DPA1 (major histocompatibility complex, class II, DP alpha 1)
- HLA-DRA (major histocompatibility complex, class II, DR alpha)
- JUND (JunD proto-oncogene, AP-1 transcription factor subunit)
- LGALS1 (galectin 1)
- LYZ (lysozyme)
- MT-ATP6 (mitochondrially encoded ATP synthase 6)
- MT-CO1 (mitochondrially encoded cytochrome c oxidase I)
- MT-CO2 (mitochondrially encoded cytochrome c oxidase II)
- MT-CO3 (mitochondrially encoded cytochrome c oxidase III)
- MT-CYB (mitochondrially encoded cytochrome b)
- MT-ND1 (mitochondrially encoded NADH dehydrogenase 1)
- MT-ND2 (mitochondrially encoded NADH dehydrogenase 2)
- MT-ND3 (mitochondrially encoded NADH dehydrogenase 3)
- MT-ND4 (mitochondrially encoded NADH dehydrogenase 4)
- MT-ND5 (mitochondrially encoded NADH dehydrogenase 5)
- MYL6 (myosin light chain 6)
- NACA (nascent polypeptide associated complex subunit alpha)
- PTMA (prothymosin alpha)
- RACK1 (receptor for activated C kinase 1)
- RPL10A (ribosomal protein L10a)
- RPL11 (ribosomal protein L11)
- RPL12 (ribosomal protein L12)
- RPL13A (ribosomal protein L13a)
- RPL14 (ribosomal protein L14)
- RPL15 (ribosomal protein L15)
- RPL18 (ribosomal protein L18)
- RPL18A (ribosomal protein L18a)
- RPL19 (ribosomal protein L19)
- RPL21 (ribosomal protein L21)
- RPL23A (ribosomal protein L23a)
- RPL26 (ribosomal protein L26)
- RPL28 (ribosomal protein L28)
- RPL29 (ribosomal protein L29)
- RPL3 (ribosomal protein L3)
- RPL30 (ribosomal protein L30)
- RPL32 (ribosomal protein L32)
- RPL34 (ribosomal protein L34)
- RPL35A (ribosomal protein L35a)
- RPL37 (ribosomal protein L37)
- RPL37A (ribosomal protein L37a)
- RPL39 (ribosomal protein L39)
- RPL41 (ribosomal protein L41)
- RPL5 (ribosomal protein L5)
- RPL6 (ribosomal protein L6)
- RPL7A (ribosomal protein L7a)
- RPL8 (ribosomal protein L8)
- RPL9 (ribosomal protein L9)
- RPLP1 (ribosomal protein lateral stalk subunit P1)
- RPLP2 (ribosomal protein lateral stalk subunit P2)
- RPS11 (ribosomal protein S11)
- RPS13 (ribosomal protein S13)
- RPS14 (ribosomal protein S14)
- RPS15 (ribosomal protein S15)
- RPS15A (ribosomal protein S15a)
- RPS16 (ribosomal protein S16)
- RPS18 (ribosomal protein S18)
- RPS19 (ribosomal protein S19)
- RPS2 (ribosomal protein S2)
- RPS23 (ribosomal protein S23)
- RPS24 (ribosomal protein S24)
- RPS27 (ribosomal protein S27)
- RPS27A (ribosomal protein S27a)
- RPS3 (ribosomal protein S3)
- RPS3A (ribosomal protein S3A)
- RPS4X (ribosomal protein S4 X-linked)
- RPS5 (ribosomal protein S5)
- RPS6 (ribosomal protein S6)
- RPS7 (ribosomal protein S7)
- RPS8 (ribosomal protein S8)
- RPS9 (ribosomal protein S9)
- RPSA (ribosomal protein SA)
- S100A11 (S100 calcium binding protein A11)
- S100A4 (S100 calcium binding protein A4)
- S100A6 (S100 calcium binding protein A6)
- S100B (S100 calcium binding protein B)
- SFTPC (surfactant protein C)
- SRGN (serglycin)
- TMSB10 (thymosin beta 10)
- TMSB4X (thymosin beta 4 X-linked)
- TPT1 (tumor protein, translationally-controlled 1)
- TUBA1B (tubulin alpha 1b)
- TYROBP (transmembrane immune signaling adaptor TYROBP)
- UBA52 (ubiquitin A-52 residue ribosomal protein fusion product 1)
- VIM (vimentin)
